microRNA set: non-membrane spanning protein tyrosine kinase activity (GO:0004715)
Species: Mus musculus
Database: miEAA, GO Annotations indirect mature

microRNAs (45):
- mmu-miR-298-5p
- mmu-miR-3079-5p
- mmu-miR-301b-3p
- mmu-miR-15a-5p
- mmu-miR-1953
- mmu-miR-292a-5p
- mmu-miR-706
- mmu-miR-24-3p
- mmu-miR-3093-5p
- mmu-miR-669f-3p
- mmu-miR-466k
- mmu-miR-3473d
- mmu-miR-23a-3p
- mmu-miR-7a-5p
- mmu-miR-1199-5p
- mmu-miR-505-5p
- mmu-miR-290a-5p
- mmu-miR-466d-5p
- mmu-miR-1894-5p
- mmu-miR-381-3p
- mmu-miR-340-5p
- mmu-miR-466n-5p
- mmu-miR-339-5p
- mmu-miR-425-5p
- mmu-miR-10a-5p
- mmu-miR-1958
- mmu-miR-26a-5p
- mmu-miR-375-3p
- mmu-miR-199b-3p
- mmu-miR-186-5p
- mmu-miR-124-3p
- mmu-miR-669c-5p
- mmu-miR-709
- mmu-miR-150-5p
- mmu-miR-539-3p
- mmu-miR-338-5p
- mmu-miR-466l-5p
- mmu-miR-3082-5p
- mmu-miR-10b-5p
- mmu-miR-324-3p
- mmu-miR-669n
- mmu-miR-674-5p
- mmu-miR-466i-5p
- mmu-miR-592-5p
- mmu-miR-129-5p
